# combined oxidative phosphorylation deficiency 8

Organism: Rattus norvegicus
Source: Rat Genome Database disease ontology annotations
Evidence codes: ISO sequence orthology

A combined oxidative phosphorylation deficiency characterized by lethal infantile hypertrophic cardiomyopathy and in some cases subtle skeletal muscle and brain involvement that has material basis in homozygous or compound heterozygous mutation in the AARS2 gene on chromosome 6p21.1.

Genes annotated directly (1):
- Aars2 (alanyl-tRNA synthetase 2, mitochondrial): ISO from OMIM; ISO from ClinVar PMID:16199547

Identifier: DOID:0111479
Synonyms: COMBINED OXIDATIVE PHOSPHORYLATION DEFECT TYPE 8; COXPD8; fatal infantile mitochondrial cardiomyopathy; hypertrophic mitochondrial cardiomyopathy, fatal infantile
Parent terms: is a autosomal recessive disease; is a combined oxidative phosphorylation deficiency
